# Chikungunya

Organism: Homo sapiens
Source: Enrichr library Rare Diseases GeneRIF Gene Lists
Set type: genes associated with a disease
Resource: https://www.ncbi.nlm.nih.gov/gene/about-generif

Genes (42):
- TNF (tumor necrosis factor)
- CD300A (CD300a molecule)
- TM9SF2 (transmembrane 9 superfamily member 2)
- SNX5 (sorting nexin 5)
- G3BP2 (G3BP stress granule assembly factor 2)
- OAS1 (2'-5'-oligoadenylate synthetase 1)
- MAVS (mitochondrial antiviral signaling protein)
- CCL5 (C-C motif chemokine ligand 5)
- TLR8 (toll like receptor 8)
- SUN2 (Sad1 and UNC84 domain containing 2)
- STING1 (stimulator of interferon response cGAMP interactor 1)
- IL6 (interleukin 6)
- PTX3 (pentraxin 3)
- HLA-DQB1 (major histocompatibility complex, class II, DQ beta 1)
- TSPAN9 (tetraspanin 9)
- CLEC5A (C-type lectin domain containing 5A)
- PTPN6 (protein tyrosine phosphatase non-receptor type 6)
- SCN5A (sodium voltage-gated channel alpha subunit 5)
- RSAD2 (radical S-adenosyl methionine domain containing 2)
- MIF (macrophage migration inhibitory factor)
- ELAVL1 (ELAV like RNA binding protein 1)
- HAVCR1 (hepatitis A virus cellular receptor 1)
- IL1B (interleukin 1 beta)
- OAS3 (2'-5'-oligoadenylate synthetase 3)
- TLR3 (toll like receptor 3)
- NDST1 (N-deacetylase and N-sulfotransferase 1)
- RIGI (RNA sensor RIG-I)
- BIN1 (bridging integrator 1)
- FCGR2A (Fc gamma receptor IIa)
- ATP2C1 (ATPase secretory pathway Ca2+ transporting 1)
- CD209 (CD209 molecule)
- TLR7 (toll like receptor 7)
- ATP1B1 (ATPase Na+/K+ transporting subunit beta 1)
- PHB1 (prohibitin 1)
- SHFL (shiftless antiviral inhibitor of ribosomal frameshifting)
- HSP90AA1 (heat shock protein 90 alpha family class A member 1)
- HSPA5 (heat shock protein family A (Hsp70) member 5)
- C1QBP (complement C1q binding protein)
- STAT1 (signal transducer and activator of transcription 1)
- BST2 (bone marrow stromal cell antigen 2)
- CCL2 (C-C motif chemokine ligand 2)
- G3BP1 (G3BP stress granule assembly factor 1)
